Organism: Homo sapiens
Source: Probes & Drugs

Targets (15):
- TUBA1A (tubulin alpha 1a): biochemical pActivity 5.66
- TUBA1B (tubulin alpha 1b): biochemical pActivity 5.66
- TUBA1C (tubulin alpha 1c): biochemical pActivity 5.66
- TUBA3C (tubulin alpha 3c): biochemical pActivity 5.66
- TUBA3E (tubulin alpha 3e): biochemical pActivity 5.66
- TUBA4A (tubulin alpha 4a): biochemical pActivity 5.66
- TUBB (tubulin beta class I): biochemical pActivity 5.66
- TUBB1 (tubulin beta 1 class VI): biochemical pActivity 5.66
- TUBB2A (tubulin beta 2A class IIa): biochemical pActivity 5.66
- TUBB2B (tubulin beta 2B class IIb): biochemical pActivity 5.66
- TUBB3 (tubulin beta 3 class III): biochemical pActivity 5.66
- TUBB4A (tubulin beta 4A class IVa): biochemical pActivity 5.66
- TUBB4B (tubulin beta 4B class IVb): biochemical pActivity 5.66
- TUBB6 (tubulin beta 6 class V): biochemical pActivity 5.66
- TUBB8 (tubulin beta 8 class VIII): biochemical pActivity 5.66

Compound: PD181080
